Organism: Homo sapiens
Source: Enrichr library Jensen COMPARTMENTS
Set type: proteins located in a subcellular compartment
Resource: http://compartments.jensenlab.org/

Genes (172):
ADAR, AGGF1, AKAP17A, ALYREF, API5, AQR, BCAS2, BUD31, CACTIN, CDC40, CDC5L, CRNKL1, CTNNBL1, CWC22, CWC27, DDX23, DDX39A, DDX39B, DDX41, DDX5, DHX15, DHX16, DHX32, DHX35, DHX38,
DHX8, DQX1, EFTUD2, EIF4A3, ESS2, FRG1, GCFC2, GEMIN2, GPATCH1, HELB, HNRNPA1, HNRNPA1L2, HNRNPA2B1, HNRNPA3, HNRNPC, HNRNPDL, HNRNPF, HNRNPH1, HNRNPH3, HNRNPK, HNRNPM, HNRNPR, HNRNPU, HSPA8, HTATSF1,
ISY1, ISY1-RAB43, IVNS1ABP, LGALS3, LSM2, LSM3, LSM4, LSM5, LSM6, LSM7, LUC7L, LUC7L2, LUC7L3, MAGOH, MAGOHB, MTREX, NAA38, NRDE2, PABPC1, PDCD7, PHF5A, PLRG1, PNN, PPIE, PPIH,
PPIL1, PPIL3, PPP1R8, PPWD1, PRCC, PRP4K, PRPF18, PRPF19, PRPF3, PRPF31, PRPF38A, PRPF38B, PRPF39, PRPF4, PRPF40A, PRPF40B, PRPF6, PRPF8, PTBP2, RALY, RBM17, RBM22, RBM28, RBM41, RBM5,
RBM8A, RBMX, RBMX2, RHEB, RNF113A, RNF113B, RNPC3, SART1, SCAF8, SF1, SF3A1, SF3A2, SF3A3, SF3B1, SF3B2, SF3B3, SF3B4, SF3B5, SF3B6, SLU7, SMNDC1, SNRNP200, SNRNP25, SNRNP27, SNRNP35,
SNRNP40, SNRNP48, SNRNP70, SNRPA, SNRPA1, SNRPB, SNRPB2, SNRPC, SNRPD1, SNRPD2, SNRPD3, SNRPE, SNRPF, SNRPG, SNRPN, SNU13, SNW1, SON, SREK1, SRRM1, SRRM2, SRSF1, SRSF2, SUGP1, SYF2,
SYNCRIP, TFIP11, TTF2, TXNL4A, TXNL4B, U2AF1, U2AF1L4, U2AF2, UPF1, USP39, WAC, WBP11, WBP4, WDR83, WDR97, XAB2, YBX1, ZCCHC8, ZCRB1, ZMAT5, ZRSR2, ZRSR2P1

Gene list: Spliceosomal complex
